Organism: Homo sapiens
Source: Harmonizome dataset GeneSigDB Published Gene Signatures
Set type: PubMedID
Association: gene-PubMedID associations by PubMedID of publication reporting gene signature
Measurement: association by data aggregation

Genes (19):
- ABCA8 (ATP binding cassette subfamily A member 8)
- AKR1C3 (aldo-keto reductase family 1 member C3)
- APOD (apolipoprotein D)
- CHST1 (carbohydrate sulfotransferase 1)
- COL9A3 (collagen type IX alpha 3 chain)
- CRABP2 (cellular retinoic acid binding protein 2)
- CXCL3 (C-X-C motif chemokine ligand 3)
- DDC (dopa decarboxylase)
- FZD7 (frizzled class receptor 7)
- GRB10 (growth factor receptor bound protein 10)
- MT1F (metallothionein 1F)
- NID1 (nidogen 1)
- RBM34 (RNA binding motif protein 34)
- SDC2 (syndecan 2)
- ST6GAL1 (ST6 beta-galactoside alpha-2,6-sialyltransferase 1)
- TNC (tenascin C)
- TP53BP2 (tumor protein p53 binding protein 2)
- WHAMMP2 (WHAMM pseudogene 2)
- ZNF185 (zinc finger protein 185 with LIM domain)

Gene list: 16407496-Table1
Study: PMID:16407496
Link: http://genesigdb.org/genesigdb/signaturedetail.jsp?signatureId=16407496-Table1
